racemase and epimerase activity, acting on carbohydrates and derivatives
Mus musculus, Gene Ontology annotations

Catalysis of a reaction that alters the configuration of one or more chiral centers in a carbohydrate molecule.

Identifier: GO:0016857
Parent terms: is a racemase and epimerase activity
Child terms with annotated genes: UDP-N-acetylglucosamine 4-epimerase activity (1); UDP-glucose 4-epimerase activity (1); aldose 1-epimerase activity (1); D-ribulose-phosphate 3-epimerase activity (1); UDP-N-acetylglucosamine 2-epimerase activity (1); L-fucose mutarotase activity (1); heparosan-N-sulfate-glucuronate 5-epimerase activity (1); chondroitin-glucuronate 5-epimerase activity (2); GDP-mannose 3,5-epimerase activity (1); glucose-6-phosphate 1-epimerase activity (1); N-acylglucosamine 2-epimerase activity (1); UDP-glucuronate 5'-epimerase activity (1)
Aspect: molecular function
Evidence codes: IBA biological aspect of ancestor; IDA direct assay; IEA electronic annotation; IMP mutant phenotype; ISS sequence or structural similarity

Genes annotated directly (5):
- Galm (galactose mutarotase): enables, IEA
- Gpi1 (glucose-6-phosphate isomerase 1): enables, ISS
- Rpe (ribulose-5-phosphate-3-epimerase): enables, IEA
- Glce (glucuronyl C5-epimerase): enables, IDA PMID:11274177; IDA PMID:11279150; IMP PMID:12788935
- Fuom (fucose mutarotase): enables, IDA PMID:17602138; IDA (part of GDP-L-fucose salvage; occurs in cytosol) PMID:17602138; IDA PMID:19524593; IBA

Further genes annotated to more specific terms (6):
- Gale (galactose-4-epimerase, UDP)
- Renbp (renin binding protein)
- Dsel (dermatan sulfate epimerase-like)
- Gne (glucosamine (UDP-N-acetyl)-2-epimerase/N-acetylmannosamine kinase)
- Gfus (GDP-L-fucose synthase)
- Dse (dermatan sulfate epimerase)
